Gene list: phosphatidylinositol binding (GO:0035091)
Species: Caenorhabditis elegans
Database: WormEnrichr library GO Molecular Function AutoRIF
Set type: genes linked to the term through PubMed papers that mention both

Genes (70):
age-1 arf-6 bec-1 cccp-1 ced-1 ced-2 ced-5 ced-6 cyp-35B1 daf-16 daf-18 daf-2 daf-7 dkf-1 dyn-1 egl-15 ehbp-1 epg-7 epg-8 F21D5.3 flcn-1 fpn-1.1 gab-1 gon-2 gpn-1
gsnl-1 gtl-1 hlh-30 hsf-1 ins-18 ipla-1 let-23 let-363 lgg-1 lon-2 mtm-1 mtm-6 mtm-9 nex-1 nex-2 nex-3 nex-4 pbo-4 pdk-1 pdr-1 pfn-1 pfn-2 pfn-3 pha-4 piki-1
rab-10 rab-35 rab-5 rab-7 rabx-5 rde-4 rme-1 rme-4 sand-1 sdpn-1 sem-5 sir-2.1 skn-1 soc-1 sod-3 tbc-10 tbc-2 unc-108 vps-34 zfp-1
